Gene set: hsa-miR-4537
Species: Homo sapiens
Database: Harmonizome dataset TargetScan Predicted Nonconserved microRNA Targets
Link: http://www.targetscan.org/cgi-bin/targetscan/vert_70/targetscan.cgi?mirg=hsa-miR-4537
Set type: microRNA
Association: target gene-microRNA associations predicted using nonconserved miRNA seed sequences
Measurement: association by computational motif search

Genes (157):
NPLOC4, PIK3CD, ANKRD16, MID1, CSNK1G1, NUDT2, TCTN2, WFDC8, CDH6, ATP11A, KRT83, ULBP1, PCID2, CDC42EP3, APOL2, SELENOH, OAS2, PDCL, FCAR, TFF1, ACAP3, NOCT, ZNF629, LHX1, FERMT1,
MARVELD2, PCBD2, NRIP2, ASB16, RNF207, SMOC2, SLC25A34, EPHA3, ZNF850, RPS6KA1, NDUFC2, DDX5, MED18, SLC16A4, NDUFV3, DBR1, UGDH, ZNF623, TRIM6, CD3G, ZNF835, CYRIA, APOL6, SACK1E, INMT,
SERINC2, MCPH1, RBM48, TERF2, CASP8, DTX3L, NUGGC, PNMA2, RAB21, TMEM97, SCNM1, MPV17L, AKIP1, CARD6, ZBTB3, CEP20, TNFAIP8L2-SCNM1, GAL3ST4, PRICKLE1, OR7D2, VENTX, C1orf174, RIPOR1, NEK2, TADA3,
MRPL44, TBCCD1, PPID, ZNF490, GCM1, GTF2H5, CXCL16, STEEP1, MPHOSPH8, MBOAT1, CYP2B6, CLSPN, GTF2E1, SLX4, HES2, DAGLA, LDAF1, HOXC5, H6PD, CLCC1, STOM, PDE12, SCD5, ZDHHC8, RPS27L,
CPS1, ZNF552, NECAP2, CENPH, ATP6V0D2, NONO, ZNF793, DTD2, F3, TRIM45, SLC5A5, LPIN3, ZC3HAV1, TVP23C, LYZ, RBM43, SASH1, B4GALT5, SCML2, LINC01465, QPCTL, DFFB, CSF1, ZC3HAV1L, SLC25A45,
INPP5B, CEP44, STK32C, CPM, BNIPL, UTP11, MS4A10, TLCD2, VSIG1, OPN1MW, PSPH, ITGAX, SLC27A1, IRGQ, ETFBKMT, HCAR1, SLU7, GPANK1, ZNF543, MCF2L2, WHAMM, JAK3, ATAD3C, ZNF528, CLDN11,
VPS53, ZNF737, ACOT13, ZNF626, AASS, ODAPH, GOSR1
